Phenotype: mannose-6-phosphate isomerase activity
Species: Danio rerio
Database: ZFIN single-gene phenotypes, by affected structure or process
Description: Catalysis of the reaction: D-mannose 6-phosphate = D-fructose 6-phosphate.
Identifier: GO:0004476
Parent terms: is a intramolecular oxidoreductase activity, interconverting aldoses and ketoses
Aspect: molecular function

Genes whose perturbation gives this phenotype (1):
- mpi (mannose phosphate isomerase): (decreased occurrence) WT + MO1-mpi ZDB-PUB-190425-15; (decreased process quality) mpi<mss14/+> (AB) ZDB-PUB-220323-37
